Organism: Homo sapiens
Source: Probes & Drugs

Targets (9):
- TSHR (thyroid stimulating hormone receptor): biochemical pActivity 4.6
- CYP2D6 (cytochrome P450 family 2 subfamily D member 6 (gene/pseudogene)): biochemical pActivity 5.45
- IMPA1 (inositol monophosphatase 1): biochemical pActivity 5.4
- CYP1A2 (cytochrome P450 family 1 subfamily A member 2): biochemical pActivity 5.0
- CYP2C19 (cytochrome P450 family 2 subfamily C member 19): biochemical pActivity 5.35
- ALDH1A1 (aldehyde dehydrogenase 1 family member A1): biochemical pActivity 4.65
- CYP3A4 (cytochrome P450 family 3 subfamily A member 4): biochemical pActivity 5.35
- MAPT (microtubule associated protein tau): biochemical pActivity 4.75
- CYP2C9 (cytochrome P450 family 2 subfamily C member 9): biochemical pActivity 5.55

Compound: PD231014
